# TBX1 (T-box transcription factor 1)

Organism: Homo sapiens
Source: ChEA3 tissue library, heart
Content: genes co-expressed with the factor in samples of this tissue

Co-expressed genes (300):
TRBC2, SOX15, PTPRN, RTBDN, VGF, C1QL2, ANKRD33, CAPG, HMGA1, HLA-G, ELMO3, ANO9, GRM4, PYDC1, FBXL16, CLDN3, ST14, DPEP3, C7orf57, GRB7, SLC32A1, UPP1, LYPD3, AADACL3, BARX1,
CNKSR1, GARIN1B, CRB3, ENTPD2, MAGEB17, PALM3, CLDN7, PLAU, LPO, GRIK5, RTN4R, KLC3, KIF21B, MROH3P, MAST1, TUBB2B, PADI3, ADGRG5, OLIG2, COL7A1, PKP3, C1orf94, NUDT15, FAM131B, LSR,
RESP18, GDAP1L1, ENO2, MAB21L4, SPINT1, SFN, TPSP2, KCNF1, STMN4, MATK, LLNLF-173C4.2, GABRD, C19orf84, UNC5A, SNCB, RPL8, AC104131.1, SH2B2, CD164L2, ZNF165, KREMEN2, FCHO1, HTR2C, SH2D3A, DDIT4L,
ARHGAP40, B3GAT1, GPR143, NECAB2, CKMT1A, TMEM132D, SNRPA, GAP43, LMTK3, PRSS8, CCDC92B, TLX3, GRIK4, SOX14, DENND1C, NEURL1, CLDN6, CHRNA9, EPHA1, GAL, CARMIL2, ADCY2, CYP2S1, SEMG1, ADGRB1,
CPNE9, EPHX3, RDH8, PRKCZ, GRHL3, DBNDD1, FBXO2, HRK, TTC9, CRYBG2, ETV4, ATP8B3, SYT5, TUBB2A, FBL, CKMT1B, SEPHS1, ACHE, POU2F3, EBI3, CRMP1, GARIN5A, F2RL1, P2RX2, KIF1A,
CBLC, ZNF581, RPS6KA1, BRSK2, LARGE2, ECEL1, TRIML2, CDC42BPG, STX3, MAP1S, TMEM52, TUBB3, CDH1, LYPLA2, RAX, BAIAP3, LGALS7B, FHL3, WNT7B, SSC4D, GAPDHP51, TEAD4, KRTCAP3, TNNT1, FGF4,
ACTG1, KDF1, CILP2, SBK1, ACTB, KRT75, CPSF4, UBBP4, SYT12, TCERG1L, KLHL17, PMEL, BCL2L12, LRRC8A, GNG4, PYY, SMIM24, SLC4A11, CEP85, MADCAM1, SLC26A6, TMPRSS11E, PAEP, SEMA6A, TAC1,
ACOT7, ORAI1, METTL27, NANOGP8, COX6B2, AEN, CALB1, KCNQ2, CDC20, RPS2, RHOV, PRKCQ, GUCA1A, CD19, STMN2, KMT5C, POU3F1, SLC7A10, RAB38, NYAP1, MMP13, PKMYT1, ITPR3, PRKD2, KLK13,
THOC6, PIPOX, PPM1J, LCK, TMEM125, RNASEH2A, GLIPR1L1, GALE, KIF5C, KCND1, DRD4, FKBP1B, RAB25, ANKRD24, SPATA16, AP1M2, SNRPB, TERT, C11orf98, ZIC2, CLIP2, CA11, CATSPERQ, EPHA10, TMEM59L,
DPPA2, BIN1, GBX1, NLRP2, LPAR2, MIIP, GET4, GABRQ, MEGF10, YBX2, ALPL, SUSD3, ZFP42, SPANXC, FOXA3, DCAF15, SHKBP1, HSD17B14, CNIH2, GAPDHP63, TLE1, MAGEA2B, RP11-34P13.15, HPDL, STAC2,
GRPR, PLEKHG6, CDCA5, PSRC1, CORO7, IL23A, PIH1D1, KCNN4, TCEAL5, IFITM1, BSCL2, GAPDHP65, SF3A2, ALYREF, POU5F1, RP11-240B13.2, ADD2, KLK8, HMGA1P1, TAFA5, RP11-104D3.2, BABAM1, TECR, HTR3A, C19orf33,
CERS1, RCE1, CLN8, NKAIN1, ATXN7L2, PSMD3, TMPRSS2, TRAF2, CNOT3, IGFBP2, GAPDHP44, NUDT1, ABRACL, AC007325.2, PYCARD, CORO2A, ACD, STXBP2, DDIT4, RP11-44N17.1, C2CD4C, IGLON5, TUBB4A, MTFP1, NANOGP1
